Organism: Homo sapiens
Source: GenCC gene-disease validity submissions

Genes (1):
- LARP7 (La ribonucleoprotein 7, transcriptional regulator): moderate (autosomal recessive, Ambry Genetics); strong (autosomal recessive, Labcorp Genetics (formerly Invitae)) PMID:21937992 PMID:22865833; definitive (autosomal recessive, G2P) PMID:21937992 PMID:26374271; strong (autosomal recessive, PanelApp Australia) PMID:21937992 PMID:22865833; 1 more

Disease: microcephalic primordial dwarfism, Alazami type
Identifier: MONDO:0014031
